ADPRS (Homo sapiens): relations recorded in curated interaction databases

ADPRS interacts with ACO2 (BioGRID) [PMID 31536960]; ALDH1A1 (HPRD) [PMID 12334]; BZW1 (BioGRID) [PMID 26344197]; CLIC1 (BioGRID) [PMID 31536960]; ERC1 (BioGRID) [PMID 26344197]; FAU (HPRD) [PMID 12334]; FCGR2A (BioGRID) [PMID 26186194]; FDX1 (BioGRID) [PMID 31536960]; FDX2 (BioGRID) [PMID 31536960]; FEN1 (BioGRID) [PMID 31536960]; FRA10AC1 (IntAct/BioGRID/HPRD) [PMID 16169070]; FRMD6 (IntAct) [PMID 28514442]; GCSH (BioGRID) [PMID 31536960]; GLOD4 (BioGRID) [PMID 31536960]; GPI (BioGRID) [PMID 31536960]; HEXD (IntAct/BioGRID/HPRD) [PMID 16169070]; HSPB1 (IntAct/BioGRID) [PMID 25277244]; IFI35 (BioGRID) [PMID 35831314]; IGSF8 (BioGRID) [PMID 26186194]; IMPDH2 (BioGRID) [PMID 26344197]; MYC (BioGRID) [PMID 29467282]; NCBP2 (BioGRID) [PMID 26344197]; NDUFAB1 (BioGRID) [PMID 31536960]; NEUROD4 (BioGRID) [PMID 33961781]; PCID2 (BioGRID) [PMID 26344197].
ADPRS interacts with PGM1 (BioGRID) [PMID 31536960]; PRDM5 (IntAct/BioGRID) [PMID 32296183]; PRNP (IntAct/BioGRID) [PMID 29791485]; RAD54L2 (BioGRID) [PMID 33961781]; RIN3 (IntAct/BioGRID) [PMID 32552912]; SOD1 (BioGRID) [PMID 31536960]; TNKS (IntAct/BioGRID) [PMID 32296183]; TRIM25 (BioGRID) [PMID 29117863]; TRIM67 (BioGRID) [PMID 36215168].